# normal cell population growth at high temperature

Organism: Schizosaccharomyces pombe
Source: PomBase single-locus phenotype annotations

A cell population growth phenotype in which vegetative cells grow normally (i.e. indistinguishably from wild type) at a high temperature.

Genes whose perturbation gives this phenotype (142):
- acl1 (ATP citrate synthase subunit 1): acl1delta (deletion, cell growth assay) PMID:30355493
- acl2 (ATP-citrate synthase subunit 2): acl2delta (deletion, cell growth assay) PMID:30355493
- apl3 (AP-2 adaptor complex subunit Alp3): apl3delta (deletion, cell growth assay) PMID:27974503
- apm3 (AP-3 adaptor complex subunit Apm3): apm3delta (deletion, cell growth assay) PMID:27974503
- aps1 (diadenosine 5',5'''-p1,p6-hexaphosphate hydrolase Aps1): aps1delta (deletion, cell growth assay) PMID:38940614
- asf1 (histone H3-H4 chaperone Asf1): asf1-30 (amino_acid_mutation, Overexpression, cell growth assay) PMID:21324894; asf1+ (wild_type, Overexpression, cell growth assay) PMID:21324894
- atf1 (Atf-CREB family transcription factor Atf1): atf1delta (deletion, cell growth assay) PMID:16603158
- atg13 (autophagy-associated protein kinase regulatory subunit Atg13): atg13delta (deletion, cell growth assay) PMID:38269097
- atg14 (protein Atg14): atg14delta (deletion, cell growth assay) PMID:31941401
- atg38 (protein Atg38): atg38delta (deletion, cell growth assay) PMID:31941401
- bag101 (BAG family molecular chaperone regulator Bag101): bag101-UBL (partial_amino_acid_deletion, Overexpression, cell growth assay) PMID:27966061
- bag102 (BAG family molecular chaperone regulator Bag102): bag102-UBL (partial_amino_acid_deletion, Overexpression, cell growth assay) PMID:27966061
- bbl1 (phosphatidate cytidylyltransferase): bbl1-9 (amino_acid_mutation, Not assayed or wild type, cell growth assay) PMID:25318672
- btn1 (battenin CLN3 family protein): btn1delta (deletion, cell growth assay) PMID:20485751
- bub1 (protein kinase Bub1): bub1delta (deletion, cell growth assay) PMID:26581324
- cap1 (adenylyl cyclase-associated protein Cap1): cap1-306-367 (partial_amino_acid_deletion, Not assayed or wild type, microscopy) PMID:1550959
- cdc15 (F-BAR domain protein Cdc15): cdc15-E30K,E152K (amino_acid_mutation, Not assayed or wild type, cell growth assay) PMID:26702831
- cdc42 (Rho family GTPase Cdc42): cdc42-L160S (amino_acid_mutation, Not assayed or wild type, cell growth assay) PMID:23060961
- chk1 (protein kinase Chk1): chk1delta (deletion, cell growth assay) PMID:24586893
- clp1 (Cdc14 family protein phosphatase Clp1): clp1delta (deletion, cell growth assay) PMID:26702831; clp1delta (deletion, cell growth assay) PMID:18418059
- cnp1 (centromere-specific histone H3 CENP-A): cnp1-GFP (fusion_or_chimera, Not assayed or wild type, cell growth assay) PMID:34849791
- cnp3 (centromere protein): cnp3-GFP (fusion_or_chimera, Not assayed or wild type, cell growth assay) PMID:34849791
- crp79 (poly(A)-binding protein Crp79): crp79::ura4+(nt375-1953) (disruption, Not assayed or wild type, cell growth assay) PMID:12181330
- cut7 (kinesin-5 family plus-end directed microtubule motor, bimC subfamily Cut7): cut7-446 (amino_acid_mutation, Knockdown, cell growth assay) PMID:32441227
- cyk3 (cytokinesis protein Cyk3): cyk3delta (deletion, cell growth assay) PMID:37158439; cyk3-H577A (amino_acid_mutation, Not assayed or wild type, cell growth assay) PMID:37158439; cyk3-W43S (amino_acid_mutation, Not assayed or wild type, cell growth assay) PMID:37158439
- dad1 (DASH complex subunit Dad1): dad1-GFP (fusion_or_chimera, Not assayed or wild type, cell growth assay) PMID:34849791
- dcr1 (dicer): dcr1delta (deletion, cell growth assay) PMID:33511417
- dri1 (RNA-binding protein involved in heterochromatin assembly Dri1): dri1delta (deletion, cell growth assay) PMID:38269097
- ecl1 (extender of chronological lifespan protein Ecl1): ecl1delta (deletion, cell growth assay) PMID:18422613
- ell1 (RNA polymerase II transcription elongation factor Ell1): ell1delta (deletion, cell growth assay) PMID:29043956
- emp46 (lectin family glycoprotein receptor): emp43delta (deletion, cell growth assay) PMID:41203586
- erg4 (C-24(28) sterol reductase Erg4): erg4delta (deletion, cell growth assay) PMID:23145048
- erg5 (C-22 sterol desaturase Erg5): erg5delta (deletion, cell growth assay) PMID:23145048
- erh1 (protein erh1): erh1delta (deletion, cell growth assay) PMID:23980030
- exg1 (cell wall glucan 1,6-beta-glucosidase Exg1): exg1delta (deletion, cell growth assay) PMID:20852022
- exg2 (glucan glucosidase exg2): exg2delta (deletion, cell growth assay) PMID:20852022
- exg3 (cell wall glucan 1,3-beta-glucosidase Exg3): exg3delta (deletion, cell growth assay) PMID:20852022
- fic1 (contractile ring-membrane anchor Fic1): fic1-2A-P257A (amino_acid_mutation, Not assayed or wild type, cell growth assay) PMID:37158439; fic1-T178D (amino_acid_mutation, Not assayed or wild type, cell growth assay) PMID:37158439; fic1delta (deletion, cell growth assay) PMID:26702831; 5 more
- fkh1 (FKBP-type peptidyl-prolyl cis-trans isomerase Fkh1): fkh1delta (deletion, cell growth assay) PMID:38269097
- gad8 (serine/threonine protein kinase (AGC family) Gad8): gad8-K263C (amino_acid_mutation, Not assayed or wild type, cell growth assay) PMID:33137119; gad8-S546A (amino_acid_mutation, Not assayed or wild type, cell growth assay) PMID:24247430; gad8-K263C,S527A,S546A (amino_acid_mutation, Not assayed or wild type, cell growth assay) PMID:33137119
- gga21 (adaptin family protein): gga21delta (deletion, cell growth assay) PMID:31341193; gga21delta (deletion, cell growth assay) PMID:27974503
- gga22 (adaptin): gga22delta (deletion, cell growth assay) PMID:27974503
- gsf1 (protein gsf1): gsf1-AAD-1 (unknown, Not assayed or wild type, cell growth assay) PMID:9973368
- gsk3 (serine/threonine protein kinase Gsk3): gsk3delta (deletion, cell growth assay) PMID:27604537
- gsk31 (serine/threonine protein kinase Gsk31): gsk31delta (deletion, cell growth assay) PMID:27604537
- hhp2 (serine/threonine protein kinase (CK1 family) Hhp2): hhp2delta (deletion, cell growth assay) PMID:39387272
- htb1 (histone H2B Htb1): htb1-F69L (amino_acid_mutation, Not assayed or wild type, cell growth assay) PMID:38718864; htb1-G103W (amino_acid_mutation, Not assayed or wild type, cell growth assay) PMID:38718864; htb1-P102I (amino_acid_mutation, Not assayed or wild type, cell growth assay) PMID:40402811; 19 more
- hut1 (UDP-galactose transporter HUT1): hut1delta (deletion, cell growth assay) PMID:11284010
- ibp1 (Cdc25 family phosphatase Ibp1): ibp1delta (deletion, cell growth assay) PMID:14508607
- igo1 (serine/threonine protein phosphatase inhibitor Igo1): igo1delta (deletion, cell growth assay) PMID:26776736
- iss10 (protein Iss10): iss10delta (deletion, cell growth assay) PMID:23980030
- klp3 (kinesin-like protein Klp3): klp3delta (deletion, cell growth assay) PMID:12132578
- klp5 (kinesin-8 family plus-end directed microtubule motor Klp5): klp5-Q582P (amino_acid_mutation, Not assayed or wild type, cell growth assay) PMID:31427431; klp5delta (deletion, cell growth assay) PMID:31427431
- lsd1 (histone demethylase SWIRM1): lsd1-ao (amino_acid_mutation, Not assayed or wild type, cell growth assay) PMID:32295063
- lsd2 (histone demethylase SWIRM2): lsd2-ao (amino_acid_mutation, Not assayed or wild type, cell growth assay) PMID:32295063; lsd2-ao (amino_acid_mutation, Not assayed or wild type, cell growth assay) PMID:17371846
- mac1 (protein Mac1): mac1delta (deletion, cell growth assay) PMID:12206652
- mad2 (mitotic spindle checkpoint protein Mad2): mad2delta (deletion, cell growth assay) PMID:19168987; mad2delta (deletion, cell growth assay) PMID:26581324
- maf1 (RNA polymerase III-inhibiting protein Maf1): maf1delta (deletion, cell growth assay) PMID:38269097
- mei4 (DNA-binding forkhead transcription factor, meiotic Mei4): mei4delta (deletion, cell growth assay) PMID:29424342
- mga2 (IPT/TIG ankyrin repeat-containing transcription regulator): mga2delta (deletion, cell growth assay) PMID:42562571
- mid1 (anillin-related medial ring protein Mid1): mid1delta (deletion, cell growth assay) PMID:26702831
- mid2 (septin ring organizing protein): mid2delta (deletion, cell growth assay) PMID:12654901
- mis12 (MIS12/MIND complex Mis12): mis12-GFP (fusion_or_chimera, Not assayed or wild type, cell growth assay) PMID:34849791
- mis4 (adherin Mis4): mis4-L296F (amino_acid_mutation, Not assayed or wild type, cell growth assay) PMID:39916665; mis4-P368L (amino_acid_mutation, Not assayed or wild type, cell growth assay) PMID:39916665
- mis6 (centromere connector protein mis6): mis6-GFP (fusion_or_chimera, Not assayed or wild type, cell growth assay) PMID:34849791
- mks1 (protein Mks1): mks1(201-580) (partial_amino_acid_deletion, Not assayed or wild type, cell growth assay) PMID:38269097; mks1delta (deletion, cell growth assay) PMID:38269097; mks1(101-580) (partial_amino_acid_deletion, Not assayed or wild type, cell growth assay) PMID:38269097; 1 more
- mpn1 (3'-5'-RNA exonuclease Mpn1): mpn1delta (deletion, cell growth assay) PMID:23022480
- msc1 (Swr1 complex histone demethylase subunit Msc1): msc1delta (deletion, cell growth assay) PMID:26510788
- mtq2 (eRF1 methyltransferase Mtq2): mtq2delta (deletion, cell growth assay) PMID:38269097
- mug33 (protein mug33): mug33delta (deletion, cell growth assay) PMID:21652630
- nab3 (poly(A)-binding protein Nab3): nab3delta (deletion, cell growth assay) PMID:41974504
- ncs1 (calcium-binding protein): ncs1delta (deletion, cell growth assay) PMID:14722091
- ndc80 (protein Ndc80): ndc80-GFP (fusion_or_chimera, Not assayed or wild type, cell growth assay) PMID:34849791
- nse1 (Smc5-6 complex ubiquitin-protein ligase E3 subunit Nse1): nse1-C219A (amino_acid_mutation, Not assayed or wild type, cell growth assay) PMID:18667531
- nup211 (nucleoporin nup211): nup211-Cdelta275 (partial_amino_acid_deletion, Not assayed or wild type, cell growth assay) PMID:41974504
- oga1 (protein stm1): oga1delta (deletion, cell growth assay) PMID:23640107
- ole1 (acyl-coA desaturase): ole1+ (wild_type, Knockdown, cell growth assay) PMID:42562571
- pab1 (serine/threonine protein phosphatase PP2A regulatory subunit B-55 Pab1): pab1::ura4+ (disruption, Not assayed or wild type, cell growth assay) PMID:9078365
- pab2 (poly(A)-binding protein Pab2): pab2delta (deletion, cell growth assay) PMID:23980030; pab2delta (deletion, cell growth assay) PMID:24945319
- par2 (serine/threonine protein phosphatase PP2A regulatory subunit B-56 Par2): par2delta (deletion, cell growth assay) PMID:10757751
- pat1 (serine/threonine protein kinase Ran1/Pat1): ran1-K47R (amino_acid_mutation, Not assayed or wild type, cell growth assay) PMID:10805744
- pdi3 (disulfide isomerase Pdi3): pdi3+ (wild_type, Overexpression, cell growth assay) PMID:20204527
- pet127 (RNA metabolism pathway protein Pet127): pet127delta (deletion, cell growth assay) PMID:17292401
- pik3 (phosphatidylinositol 3-kinase Pik3): pik3::ura4 (disruption, Not assayed or wild type, cell growth assay) PMID:7772832
- plb1 (lysophospholipase 1): plb1delta (deletion, cell growth assay) PMID:12715160
- pmp31 (plasma membrane proteolipid Pmp31): pmp31delta (deletion, microscopy) PMID:16603158
- pom1 (DYRK family cell polarity protein kinase Pom1): pom1delta (deletion, cell growth assay) PMID:39156640
- ppb1 (calcium-dependent serine/threonine protein phosphatase calcineurin catalytic subunit Ppb1): ppb1delta (deletion, cell growth assay) PMID:41203586
- ppn1 (cleavage and polyadenylation specificity factor complex-associated protein): ppn1delta (deletion, cell growth assay) PMID:41974504
- prp16 (ATP-dependent RNA helicase Prp16): prp16-G515A (amino_acid_mutation, Not assayed or wild type, cell growth assay) PMID:30810475
- prr1 (stress-responsive DNA-binding transcription factor Prr1): prr1delta (deletion, cell growth assay) PMID:10348908
- psk1 (serine/threonine protein kinase S6K family Psk1): psk1delta (deletion, cell growth assay) PMID:38269097
- psm3 (cohesin subunit Psm3): psm3-K106N (amino_acid_mutation, Not assayed or wild type, cell growth assay) PMID:21300781; psm3-K105N (amino_acid_mutation, Not assayed or wild type, cell growth assay) PMID:21300781; psm3-K105R (amino_acid_mutation, Not assayed or wild type, cell growth assay) PMID:21300781; 2 more
- ptc1 (serine/threonine protein phosphatase PP2C catalytic subunit Ptc1): ptc1delta (deletion, cell growth assay) PMID:8196617
- pub1 (HECT-type ubiquitin-protein ligase E3 Pub1): pub1delta (deletion, cell growth assay) PMID:18418059
- pxl1 (paxillin-like protein Pxl1): pxl1-P18A+AxxA6 (amino_acid_mutation, Not assayed or wild type, cell growth assay) PMID:35108037; pxl1-P18A (amino_acid_mutation, Not assayed or wild type, cell growth assay) PMID:35108037; pxl1-AxxA6 (amino_acid_mutation, Not assayed or wild type, cell growth assay) PMID:35108037
- pyp2 (protein tyrosine phosphatase Pyp2): pyp2-S234E,T279D (amino_acid_mutation, Overexpression, cell growth assay) PMID:23690545
- rad21 (mitotic cohesin complex non-SMC subunit Rad21): rad21-GFP (fusion_or_chimera, Not assayed or wild type, cell growth assay) PMID:34849791
- rad25 (14-3-3 protein Rad25): rad25delta (deletion, cell growth assay) PMID:38269097; rad25-E184V (amino_acid_mutation, Not assayed or wild type, cell growth assay) PMID:38269097
- rad3 (ATR checkpoint kinase Rad3): rad3delta (deletion, cell growth assay) PMID:22292001; rad3delta (deletion, cell growth assay) PMID:39387272; rad3delta (deletion, cell growth assay) PMID:38718864
- raf1 (CLRC ubiquitin ligase complex WD repeat subunit Raf1/Dos1): raf1-H493A (amino_acid_mutation, Not assayed or wild type, cell growth assay) PMID:24449894; raf1-E388A,K389A (amino_acid_mutation, Not assayed or wild type, cell growth assay) PMID:24449894
- raf2 (CLRC ubiquitin ligase complex subunit Raf2): raf2delta (deletion, cell growth assay) PMID:23050226
- rdp1 (RNA-directed RNA polymerase (RDRC) Rdp1): rdp1delta (deletion, cell growth assay) PMID:23050226
- reb1 (RNA polymerase I transcription termination factor/ RNA polymerase II transcription factor Reb1): reb1delta (deletion, cell growth assay) PMID:21118960
- red5 (zinc finger CCCH domain-containing protein): red5-2 (amino_acid_mutation, Not assayed or wild type, cell growth assay) PMID:23658229
- rgf3 (RhoGEF for Rho1, Rgf3): rgf3-3PA (unknown, Not assayed or wild type, cell growth assay) PMID:25428987; rgf3-s44 (unknown, Not assayed or wild type, cell growth assay) PMID:26702831
- rhn1 (RNA polymerase II transcription termination factor): rhn1delta (deletion, cell growth assay) PMID:24945319
- rho4 (Rho family GTPase Rho4): rho4delta (deletion, cell growth assay) PMID:25724972
- rhs1 (protein rhs1): rhs1delta (deletion, cell growth assay) PMID:38269097
- rpb1 (DNA-directed RNA polymerase II subunit Rpb1): rpb1-CTD-S7A(r5-r29) (amino_acid_mutation, Not assayed or wild type, cell growth assay) PMID:22771993
- rpb7 (DNA-directed RNA polymerase II subunit Rpb7): rpb7+ (wild_type, Overexpression, cell growth assay) PMID:25530312
- rpm1 (3' ssRNA-specific 3'-to-5' exonuclease): rpm1delta (deletion, cell growth assay) PMID:18304578
- rpn12 (proteasome regulatory particle lid subunit RPN12): rpn12-K29A,Q76A (amino_acid_mutation, Not assayed or wild type, cell growth assay) PMID:22906049
- rsm1 (zinc finger C3HC-type containing RNA export factor Rsm1): rsm1delta (deletion, cell growth assay) PMID:41974504
- rum1 (CDK inhibitor Rum1): rum1delta (deletion, cell growth assay) PMID:8598285
- san1 (RING finger protein): san1delta (deletion, cell growth assay) PMID:21324894
- sck1 (serine/threonine protein kinase S6K family Sck1): sck1delta (deletion, cell growth assay) PMID:38269097
- sck2 (serine/threonine protein kinase S6K family Sck2): sck2delta (deletion, cell growth assay) PMID:38269097
- sgf11 (SAGA complex deubiquitinating submodule subunit Sgf11): sgf11-R85A (amino_acid_mutation, Not assayed or wild type, cell growth assay) PMID:38718864; sgf11-Q64* (partial_amino_acid_deletion, Not assayed or wild type, cell growth assay) PMID:38718864; sgf11delta (deletion, cell growth assay) PMID:38718864
- siw14 (inositol pyrophosphatase Siw14): siw14delta (deletion, cell growth assay) PMID:38940614
- smc6 (Smc5-6 complex SMC P-loop ATPase subunit Smc6): smc6-F528A (amino_acid_mutation, Not assayed or wild type, cell growth assay) PMID:28134253
- spa2 (GTPase-activating protein): spa2delta (deletion, cell growth assay) PMID:26702831
- spc7 (outer kinetochore KNL network protein, KNL-1 family member, blinkin, Spc7): spc7-GFP (fusion_or_chimera, Not assayed or wild type, cell growth assay) PMID:34849791
- spo12 (Spo12 family nuclear protein): spo12delta (deletion, cell growth assay) PMID:11085271
- SPOM_SPAC1071.09C (putative DNAJC9 family protein): djc9delta (deletion, cell growth assay) PMID:39878217
- SPOM_SPCC613.03 (calcium ion binding protein): ssp120delta (deletion, cell growth assay) PMID:41203586
- spt4 (DSIF transcription elongation factor complex subunit Spt4): spt4-R10A (amino_acid_mutation, Not assayed or wild type, cell growth assay) PMID:19460865
- swd22 (Set1C-histone-H3K4 methyltransferase complex subunit Swd2): swd22delta (deletion, cell growth assay) PMID:24945319; swd22delta (deletion, cell growth assay) PMID:41974504
- swi6 (heterochromatin (HP1) family chromodomain protein Swi6): swi6delta (deletion, cell growth assay) PMID:23050226; swi6delta (deletion, cell growth assay) PMID:26510788
- tea1 (cell end marker Tea1): tea1delta (deletion, cell growth assay) PMID:39156640
- tea4 (tip elongation aberrant protein Tea4): tea4delta (deletion, cell growth assay) PMID:25720772; tea4delta (deletion, cell growth assay) PMID:39156640
- tgp1 (plasma membrane glycerophosphodiester transmembrane transporter): tgp1delta (deletion, cell growth assay) PMID:38940614
- tor1 (TORC2 serine/threonine protein kinase Tor1): tor1-N (amino_acid_mutation, Not assayed or wild type, cell growth assay) PMID:22645648; tor1-T1972A (amino_acid_mutation, Not assayed or wild type, cell growth assay) PMID:24247430; tor1-L2045S (amino_acid_mutation, Not assayed or wild type, cell growth assay) PMID:22645648; 2 more
- txc1 (poteasome interacting protein Txc1): txc1delta (deletion, cell growth assay) PMID:21091378
- txl1 (thioredoxin-1-like protein Txl1): txl1delta (deletion, cell growth assay) PMID:21091378
- ubp8 (SAGA complex ubiquitin Ubp8): ubp8delta (deletion, cell growth assay) PMID:38718864
- uvi15 (tail anchored plasma membrane protein Uvi15): uvi15delta (deletion, cell growth assay) PMID:7898433
- vps45 (vacuolar sorting protein Vps45): vps45delta (deletion, cell growth assay) PMID:17287531
- wis1 (mitogen-activated protein kinase kinase Wis1): wis1-AAA (amino_acid_mutation, Overexpression, cell growth assay) PMID:9718372
- wpl1 (WAPL family protein): wpl1delta (deletion, cell growth assay) PMID:21300781
- yam8 (plasma membrane stretch-activated calcium ion channel Yam8): ehs1-1 (amino_acid_mutation, cell growth assay) PMID:11016847
- yta12 (m-AAA protease Yta12): yta12delta (deletion, cell growth assay) PMID:21354177

Identifier: FYPO:0000674
Synonyms: normal vegetative cell population growth at high temperature
Parent terms: is a normal vegetative cell population growth
